# isochorismatase activity

Organism: Escherichia coli K-12
Source: Gene Ontology annotations
Aspect: molecular function
Evidence codes: EXP inferred from experiment; IDA direct assay; IEA electronic annotation

Catalysis of the reaction: H2O + isochorismate = 2,3-dihydroxy-2,3-dihydrobenzoate + pyruvate.

Genes annotated directly (1):
- entB (enterobactin synthase component B): enables, EXP PMID:16632253; IDA PMID:2139796; EXP PMID:9214294; EXP PMID:9485415; 1 more

Identifier: GO:0008908
Parent terms: is a leukotriene-A4 hydrolase activity
